Disease: endometriosis
Species: Saccharomyces cerevisiae S288C
Database: Alliance of Genome Resources disease annotations
Description: A female reproductive system disease characterized by the growth of endometrial tissue outside the uterine body.
Identifier: DOID:289
Synonyms: ENDO1; endometrioma; endometriomas; endometrioses
Parent terms: is a female reproductive system disease
Child terms with annotated genes: endometrial cancer (51)
Evidence codes: IEA electronic annotation

Associated genes (4):
- CDC5 (polo kinase CDC5): marker via orthology, IEA based on PLK1 (Hsa)
- HOS2 (histone deacetylase HOS2): implicated via orthology, IEA based on Hdac3 (Mmu)
- PTP1 (tyrosine protein phosphatase PTP1): implicated via orthology, IEA based on PTPN22 (Hsa)
- RPD3 (histone deacetylase RPD3): marker via orthology, IEA based on Hdac2 (Rno)

Further genes annotated to more specific terms (50):
BET1, CCC2, CDC28, CLB1, CLB2, CLB3, CLB4, CLB5, CLB6, CTS2, DUN1, ENO1, ENO2, ERR1, ERR2, ERR3, FUS3, HSH155, IPL1, KSS1, LSB1, MCD1, MCM4, MEC1, MIH1,
MLH1, MLH3, MRE11, MRK1, MSH2, MSH3, MSH6, NMA111, PGM1, PGM2, PIN3, PKC1, POL2, POL3, RIM11, RNR2, RNR4, SCH9, SFT1, SNT1, SNU114, STP22, TEL1, TEP1, TMA108
